Organism: Homo sapiens
Source: miEAA, miRTarBase mature

microRNAs (46):
hsa-miR-122-5p, hsa-miR-124-3p, hsa-miR-1244, hsa-miR-1297, hsa-miR-16-5p, hsa-miR-187-5p, hsa-miR-20b-3p, hsa-miR-221-3p, hsa-miR-222-3p, hsa-miR-223-5p, hsa-miR-26a-5p, hsa-miR-26b-5p, hsa-miR-302a-3p, hsa-miR-302b-3p, hsa-miR-302c-3p, hsa-miR-302d-3p, hsa-miR-302e, hsa-miR-3137, hsa-miR-340-5p, hsa-miR-3686, hsa-miR-372-3p, hsa-miR-373-3p, hsa-miR-3977, hsa-miR-4325, hsa-miR-4465,
hsa-miR-4473, hsa-miR-4652-3p, hsa-miR-4743-3p, hsa-miR-496, hsa-miR-504-3p, hsa-miR-512-3p, hsa-miR-519a-3p, hsa-miR-519b-3p, hsa-miR-519c-3p, hsa-miR-520a-3p, hsa-miR-520b-3p, hsa-miR-520c-3p, hsa-miR-520d-3p, hsa-miR-520e-3p, hsa-miR-520f-3p, hsa-miR-548v, hsa-miR-5692a, hsa-miR-6504-3p, hsa-miR-6513-3p, hsa-miR-7-5p, hsa-miR-8087

microRNA set: GALNT3
